# facial nerve morphogenesis

Organism: Homo sapiens
Source: Harmonizome dataset GO Biological Process Annotations 2023
Set type: biological process
Association: gene-biological process associations from curated gene annotations
Measurement: association by literature curation

The process in which the anatomical structure of the facial nerve is generated and organized. This sensory and motor nerve supplies the muscles of facial expression and the expression and taste at the anterior two-thirds of the tongue. The principal branches are the superficial opthalmic, buccal, palatine and hyomandibular. The main trunk synapses within pterygopalatine ganglion in the parotid gland and this ganglion then gives of nerve branches which supply the lacrimal gland and the mucous secreting glands of the nasal and oral cavities. (Gene Ontology, GO_0021610)

Genes (2):
EGR2, PLXNA3

Link: http://amigo.geneontology.org/amigo/term/GO_0021610
